# autosomal recessive distal hereditary motor neuronopathy 2

Organism: Rattus norvegicus
Source: Rat Genome Database disease ontology annotations
Evidence codes: ISO sequence orthology

A spinal muscular atrophy characterized by autosomal recessive inheritance of distal muscle weakness and muscle wasting primarily affecting the upper and lower limbswith onset typically in the first decade of life that has material basis in homozygous mutation in the SIGMAR1 gene on chromosome 9p13.

Genes annotated directly (1):
- Sigmar1 (sigma non-opioid intracellular receptor 1): ISO from CTD; ISO from OMIM; ISO from ClinVar PMID:21842496

Identifier: DOID:0111065
Synonyms: autosomal recessive distal spinal muscular atrophy 2; dHMNJ; distal hereditary motor neuronopathy, Jerash type; distal hereditary motor neuropathy, autosomal recessive 2; distal hereditary motor neuropathy, Jerash type; distal motor neuropathy, Jerash type
Parent terms: is a autosomal recessive distal hereditary motor neuronopathy
